Condensation of Prometaphase Chromosomes
Rattus norvegicus, Reactome, Enrichment Map gene sets

Identifier: R-RNO-2514853.1
Note: members projected from human orthologs

Genes (8):
Csnk2a1 Csnk2a2 Csnk2b Ncapd2 Ncapg Ncaph Smc2 Smc4
